GO term: steroid catabolic process
Species: Mus musculus
Database: Gene Ontology annotations
Description: The chemical reactions and pathways resulting in the breakdown of steroids, compounds with a 1,2,cyclopentanoperhydrophenanthrene nucleus.
Identifier: GO:0006706
Synonyms: steroid breakdown; steroid catabolism; steroid degradation
Parent terms: is a steroid metabolic process; is a lipid catabolic process
Child terms with annotated genes: androgen catabolic process (5); estrogen catabolic process (2); glucocorticoid catabolic process (2); C21-steroid hormone catabolic process (1); sterol catabolic process (8); vitamin D catabolic process (3); brexanolone catabolic process (1)
Aspect: biological process
Evidence codes: IBA biological aspect of ancestor; IEA electronic annotation; ISO sequence orthology

Genes annotated directly (7):
- Cbr1 (carbonyl reductase 1): involved in, ISO
- Cbr1b (carbonyl reductase 1B): involved in, ISO
- Cyp1a1 (cytochrome P450, family 1, subfamily a, polypeptide 1): involved in, IBA
- Cyp1a2 (cytochrome P450, family 1, subfamily a, polypeptide 2): involved in, IBA; IEA; ISO
- Cyp1b1 (cytochrome P450, family 1, subfamily b, polypeptide 1): involved in, IBA
- Hsd11b1 (hydroxysteroid 11-beta dehydrogenase 1): involved in, IBA
- Srd5a2 (steroid 5 alpha-reductase 2): involved in, ISO; IEA

Further genes annotated to more specific terms (21):
- Akr1c14 (aldo-keto reductase family 1, member C14)
- Akr1c18 (aldo-keto reductase family 1, member C18)
- Akr1d1 (aldo-keto reductase family 1, member D1)
- Apoe (apolipoprotein E)
- Cyp19a1 (cytochrome P450, family 19, subfamily a, polypeptide 1)
- Cyp24a1 (cytochrome P450, family 24, subfamily a, polypeptide 1)
- Cyp27a1 (cytochrome P450, family 27, subfamily a, polypeptide 1)
- Cyp27b1 (cytochrome P450, family 27, subfamily b, polypeptide 1)
- Cyp39a1 (cytochrome P450, family 39, subfamily a, polypeptide 1)
- Cyp46a1 (cytochrome P450, family 46, subfamily a, polypeptide 1)
- Cyp7a1 (cytochrome P450, family 7, subfamily a, polypeptide 1)
- Fgf23 (fibroblast growth factor 23)
- Hsd17b11 (hydroxysteroid (17-beta) dehydrogenase 11)
- Hsd17b6 (hydroxysteroid (17-beta) dehydrogenase 6)
- Hsd3b7 (hydroxy-delta-5-steroid dehydrogenase, 3 beta- and steroid delta-isomerase 7)
- Scarb1 (scavenger receptor class B, member 1)
- Spp1 (secreted phosphoprotein 1)
- Srd5a1 (steroid 5 alpha-reductase 1)
- Sult1e1 (sulfotransferase family 1E, member 1)
- Ugt1a7c (UDP glucuronosyltransferase 1 family, polypeptide A7C)
- Ywhah (tyrosine 3-monooxygenase/tryptophan 5-monooxygenase activation protein, eta polypeptide)
